Pathway: Methionine Metabolism
Species: Homo sapiens
Database: SMPDB, Enrichment Map gene sets
Identifier: SMP0000033

Genes (16):
MTHFR, MAT2A, CBS, MSRB3, CHDH, MARS1, CTH, SRM, MTAP, AMD1, SHMT1, MSRB2, BHMT, IL4I1, DNMT1, MAT2B
